Organism: Homo sapiens
Source: Probes & Drugs

Targets (4):
- PDE4D (phosphodiesterase 4D): biochemical pActivity 5.28
- CLCNKA (chloride voltage-gated channel Ka): antagonist
- PTGS1 (prostaglandin-endoperoxide synthase 1): antagonist
- PTGS2 (prostaglandin-endoperoxide synthase 2): antagonist

Compound: TALNIFLUMATE
